Organism: Macaca mulatta
Source: Gene Ontology annotations
Aspect: biological process
Evidence codes: IBA biological aspect of ancestor; IEA electronic annotation

Genes annotated directly (1):
- KASH5 (KASH domain containing 5): involved in, IEA; IBA

Further genes annotated to more specific terms (7):
- FBXO47 (F-box protein 47)
- MAJIN (membrane anchored junction protein)
- NUP160 (nucleoporin 160)
- NUP98 (nucleoporin 98 and 96 precursor)
- SUN1 (Sad1 and UNC84 domain containing 1)
- TERB1
- TERB2

GO term: telomere localization
Any process in which a telomere is transported to, and/or maintained in, a specific location.
Identifier: GO:0034397
Synonyms: telomere localisation
Parent terms: is a chromosome localization
Child terms with annotated genes: telomere tethering at nuclear periphery (7); meiotic telomere clustering (5)
